# tRNA catabolic process (GO:0016078)

Organism: Caenorhabditis elegans
Source: WormEnrichr library GO Biological Process GeneRIF Predicted zscore
Set type: genes predicted for the term from their co-expression with genes already linked to it

Genes (200):
aap-1, aars-2, algn-8, ani-2, apc-1, apc-17, atl-1, B0001.2, B0250.7, B0511.12, bath-11, bath-12, bath-14, bath-19, bath-21, bath-34, bath-7, bltp-2, btf-1, C09D4.4, C16A11.3, C16A11.4, C16A11.5, C16C8.21, C17G10.1,
C18H2.2, C27F2.7, C28A5.1, C28H8.3, C30G12.6, C32D5.10, catp-6, cdk-11.1, ceh-92, clk-2, cpb-3, cyk-3, D1044.6, dars-2, dcaf-1, ddb-1, ddx-19, deps-1, dgk-4, dna-2, drp-1, duo-1, duo-3, egl-45, ego-1,
eif-2A, elpc-1, F01G4.4, F09E5.10, F23H11.2, F25G6.9, F26F2.7, F26G1.1, F33G12.3, F44E7.4, F45F2.10, F52C6.3, F54D10.4, F54E12.2, F55A11.4, F55A12.5, fask-1, fbf-1, fbxa-122, fbxa-129, fbxa-197, fbxa-198, fbxa-212, fbxa-217, fzo-1,
gex-3, gla-3, gldr-2, glh-2, glp-1, gmps-1, H04D03.2, H05L14.2, herd-1, heri-1, him-1, hira-1, hpo-40, hrde-1, hrpk-2, htp-3, hum-2, ints-11, ints-2, ints-4, K05C4.4, K06B9.4, K09D9.12, K11H3.4, K11H3.8,
K12D12.5, klp-19, let-716, lotr-1, lrg-1, M01F1.8, M116.5, met-2, mip-1, mip-2, morc-1, mre-11, msh-2, msh-5, msh-6, mut-14, mut-7, natc-1, nefr-1, nfx-1, nmy-2, nos-1, npp-12, npp-14, npp-15,
npp-6, npp-9, nprl-3, ocrl-1, parg-1, pgl-2, phka-1, pid-4, pid-5, pms-2, pold-1, pole-1, polq-1, ppw-2, prg-1, psme-4, puf-8, R05D3.12, R06C7.2, R10H10.7, R119.1, rad-54.L, rde-1, rev-3, rmh-1,
rod-1, rpap-2, rpc-1, rpoa-2, rrf-3, rtel-1, sart-3, sep-1, slfl-4, smc-6, smg-3, smgl-2, snpc-1.4, T05H10.1, T11G6.5, T14B4.1, T16G12.6, T23H2.3, T26A5.2, tat-3, tbcd-1, toe-1, tpp-2, uba-1, vars-1,
vps-16, vps-35, vps-51, vps-8, W06A11.4, wago-1, wago-4, wrn-1, xpo-3, Y32B12B.4, Y35H6.3, Y37H2A.18, Y37H2A.7, Y53C10A.1, Y54E10A.11, Y57A10A.1, Y57A10A.2, Y57A10A.4, Y57A10A.7, ythc-2, zim-3, ZK1236.1, ZK688.5, znfx-1, zyg-9
